Gene set: cellular response to forskolin
Species: Homo sapiens
Database: Harmonizome dataset GO Biological Process Annotations 2023
Link: http://amigo.geneontology.org/amigo/term/GO_1904322
Set type: biological process
Association: gene-biological process associations from curated gene annotations
Measurement: association by literature curation

Genes (11):
- SLC5A5 (solute carrier family 5 member 5)
- AHR (aryl hydrocarbon receptor)
- GNAI1 (G protein subunit alpha i1)
- ADCY6 (adenylate cyclase 6)
- CFTR (CF transmembrane conductance regulator)
- ADCY5 (adenylate cyclase 5)
- ADCY8 (adenylate cyclase 8)
- CREB1 (cAMP responsive element binding protein 1)
- ADCY2 (adenylate cyclase 2)
- ADCY3 (adenylate cyclase 3)
- ADCY1 (adenylate cyclase 1)
